Relations of Homo sapiens PDE6H in curated interaction databases, through Pathway Commons

PDE6H interacts with AGTR1 (IntAct/BioGRID) [PMID 25416956]; APP (BioGRID) [PMID 21832049]; CHAT (IntAct) [PMID 32814053]; COTL1 (IntAct/BioGRID) [PMID 25416956]; CRY1 (IntAct) [PMID 23133559]; CYLD (BioGRID) [PMID 27591049]; FGFR3 (IntAct) [PMID 32814053]; FLAD1 (BioGRID) [PMID 33961781]; GNAO1 (HPRD) [PMID 15215290]; H1-3 (IntAct/BioGRID) [PMID 30021884]; MYLK (BioGRID) [PMID 36736316]; POU6F2 (IntAct/BioGRID) [PMID 32296183]; PRKAB2 (IntAct/BioGRID) [PMID 32296183]; SRSF10 (BioGRID) [PMID 34316707]; UBQLN1 (IntAct) [PMID 32814053].